# Adjustment Disorders

Organism: Homo sapiens
Source: DisGeNET, all sources
Class: Mental or Behavioral Dysfunction

Score 0.3 or more (1):
HDAC5

Score below 0.1, mostly text-mined (8):
OPN1SW, BDNF, BRAF, JAK2, MIF, MVD, TH, MIR451A

UMLS: C0001546
